Set: LINC01919
Species: Homo sapiens
Database: Enrichr library lncHUB lncRNA Co-Expression
Set type: genes whose expression correlates most with the named gene across public RNA-seq samples
Resource: https://amp.pharm.mssm.edu/lnchub/

Genes (100):
ADAM20, ADAM30, ANKAR, ANKRD12, ANKRD26, ATP4A, ATP4B, ATRX, BRWD1, C5orf63, CBLIF, CBLL2, CCDC30, CCDC7, CCNT2, CFAP54, CHIA, DEFB116, DGKH, DNAH11, DNAH14, EXPH5, GAPVD1, GDAP2, GHRL,
GJE1, GPR52, GSAP, HAPSTR1, IL5, INTS6, KCNE2, KCNRG, KIAA0825, LIN7C, MACC1, MACROD2, MAK, MGAT4D, N4BP2L2, NBPF12, NFAT5, NHLRC2, OCLM, OR10AD1, OR10K2, OR12D3, OR1A1, OR1A2, OR1N2,
OR4C5, OR51V1, OR6Q1, OR7A17, OR8K1, OR9Q1, PBOV1, PDILT, PGA5, PHC3, POU5F2, PRAMEF18, PROP1, RC3H1, RGPD5, SHPRH, SLC9C1, SMAD2, SNX13, SPATA31G1, SPDYE1, SREK1, SREK1IP1, TAS2R13, TAS2R19,
TAS2R30, TAS2R4, TAS2R46, TAS2R50, TEX50, TMEM161B, TRIM13, TVP23C, UBN2, USP45, VMP1, VPS13A, VPS13C, WDR74, ZBTB37, ZC3H6, ZNF141, ZNF264, ZNF460, ZNF484, ZNF546, ZNF799, ZNF805, ZNF814, ZNF891
